# compact myelin (GO:0043218)

Organism: Mus musculus
Source: miEAA, GO Annotations indirect mature

microRNAs (19):
- mmu-miR-674-5p
- mmu-miR-5110
- mmu-miR-615-5p
- mmu-miR-148b-3p
- mmu-miR-214-3p
- mmu-miR-148a-3p
- mmu-miR-7b-5p
- mmu-miR-1927
- mmu-miR-3473d
- mmu-miR-680
- mmu-miR-7a-5p
- mmu-miR-124-3p
- mmu-miR-450b-3p
- mmu-miR-152-3p
- mmu-miR-761
- mmu-miR-149-5p
- mmu-miR-1960
- mmu-miR-3473c
- mmu-miR-1933-3p
